# phosphatidylinositol-4,5-bisphosphate 5-phosphatase activity

Organism: Aspergillus nidulans FGSC A4
Source: Gene Ontology annotations
Aspect: molecular function
Evidence codes: IBA biological aspect of ancestor; IEA electronic annotation

Catalysis of the reaction: 1-phosphatidyl-1D-myo-inositol 4,5-bisphosphate + H2O = 1-phosphatidyl-1D-myo-inositol 4-phosphate + phosphate.

Genes annotated directly (4):
- ANIA_07745 (phosphatase family protein): enables, IBA
- ANIA_11023 (putative inositol 5-phosphatase): enables, IBA
- ANIA_08288 (SacI domain and endonuclease/exonuclease/phosphatase family protein): enables, IBA; IEA
- ANIA_08053 (putative inositol polyphosphate phosphatase): enables, IBA

Identifier: GO:0004439
Synonyms: PI(4,5)P2 5-phosphatase activity
Parent terms: is a phosphatidylinositol phosphate 5-phosphatase activity; is a phosphatidylinositol-4,5-bisphosphate phosphatase activity
